Gene set: 18362358-Table10
Species: Homo sapiens
Database: Harmonizome dataset GeneSigDB Published Gene Signatures
Study: PMID:18362358
Link: http://genesigdb.org/genesigdb/signaturedetail.jsp?signatureId=18362358-Table10
Set type: PubMedID
Association: gene-PubMedID associations by PubMedID of publication reporting gene signature
Measurement: association by data aggregation

Genes (380):
ABCB1, ABHD14A, ACSM3, ACYP1, ADAMDEC1, ADRB2, AFF4, AHI1, AIM2, AKT2, ALDH18A1, ALDH6A1, ALOX5, ANKRD11, ANXA5, ANXA6, APBB1IP, APBB2, API5, APOBEC3G, AREL1, ARFIP1, ARFRP1, ARID5A, ARIH1,
ARL2, ARV1, ASXL2, ATP11A, ATP11B, ATP5F1C, ATP5PD, ATP6V1H, ATP8B1, AUH, AXIN1, B4GALT1, BCCIP, BCL11A, BLNK, BOLA3, BRAP, BTN3A2, BTN3A3, C18ORF21, C6orf136, CACUL1, CAND1, CANT1, CARD8,
CASP8, CAT, CBFA2T2, CBL, CBX4, CCDC186, CCNC, CCT5, CCT7, CCZ1B, CD58, CD79B, CDC14B, CDK5R1, CDKAL1, CDS2, CHPT1, CIAO2A, CIAPIN1, CKAP4, CKS1B, CLDN20, CNOT2, COMT, COPE,
COX11, COX15, CPAP, CREBL2, CRELD1, CRKL, CSNK1D, CSTB, CTPS1, CTRL, CTSS, CUL3, CUL4A, CYFIP1, CYSLTR1, DDX17, DDX52, DERL3, DHX8, DNAJA3, DYRK2, E2F5, EAF2, ECHDC1, EDRF1,
EEF1D, ELAVL1, ELF2, ELOA, ESS2, EVI2A, EXOSC1, EZH2, FAM76B, FAS, FBXO10, FBXO45, FBXW2, FCGR2B, FCGR2C, FCHSD2, FGD2, FGF7, FGL2, FLI1, FYRD1, FYTTD1, GFM1, GGA3, GMEB2,
GOLGA4, GOLGA5, GOLPH3L, GRAP, GSTT1, GTF2H1, H1-10, H1-2, H2AC14, H2AC6, H2BC10, H2BC12, H2BC12L, H2BC4, H2BC5, H2BC6, H2BC7, H2BC9, H3-3B, HACE1, HDAC9, HDDC3, HDHD2, HEMK1, HERC6,
HINT3, HIVEP1, HLA-DQA1, HPCAL1, HSD17B8, HSDL2, HSF2, HSPA1A, HSPA1B, HSPB1, ICAM2, ICOSLG, IER2, IER5, IGHA1, IL24, IL6ST, IL7, ILF3, IREB2, IRF2, IRF5, ITCH, JAK1, JUN,
KAT14, KAT6A, KCNRG, KIF1B, KIF5B, KLF12, KLF2, KLHL5, KLHL6, KMO, KNL1, KPNA3, LAIR1, LARS1, LAT2, LYSET, MAP3K9, MAPKAP1, MAX, MBNL2, MCL1, MCPH1, MCTS1, MDH2, MDM4,
MEA1, METAP2, MGST3, MOSMO, MPI, MRPL24, MS4A1, MSH2, MTIF3, MTMR10, MTSS1, NDRG3, NDUFA8, NDUFAF5, NDUFB5, NEK3, NKTR, NQO2, OAS1, OAS2, OGA, OGG1, OMA1, OPA1, OSBP,
OSGEPL1, OTUD1, PAFAH1B2, PAIP1, PALS1, PCMTD1, PCNX1, PDCD2, PDCD6IP, PDE6D, PEX6, PHB1, PHF20L1, PHKB, PIAS1, PIGF, PIGR, PIN4, PKIG, PLXNC1, PMS1, PNN, POLR1C, POLR1HASP, POLR3E,
PPHLN1, PPP1R10, PPP1R7, PPP2R1B, PPP4R1, PPT1, PRDM2, PRDX2, PRIM1, PRKCE, PRPSAP1, PSMB9, PSMD12, PSPC1, PTENP1, PYGM, QDPR, RAB12, RAB22A, RAB31, RAC2, RAD51C, RAE1, RANBP2, RANBP9,
RAPGEF2, RAPGEF5, RB1CC1, RBBP5, RFWD3, RHOB, RHOT1, RIDA, RNASEH1, RNASEH2A, RNASEL, RNF10, RNF5, RPL14, RPL38, RPS27L, RPUSD3, RUVBL2, RYK, SAMD9L, SAMSN1, SBNO1, SCRN2, SELL, SERPINI1,
SFPQ, SLC18A2, SLC25A25, SLC27A3, SLC35A1, SLC35B3, SLC36A4, SLC49A4, SMURF1, SNIP1, SNRPN, SNX9, SOCS5, SOS1, SP110, SPOCK2, STAMBP, STK35, STYXL1, SUPT4H1, SUPV3L1, SWI5, TACC1, TAF4, TAF5L,
TALDO1, TCF4, TCP11L2, TENT2, TFAM, TFB1M, TFB2M, THOC3, TIA1, TIGAR, TIMM23, TMEM11, TMEM14A, TMEM14C, TMEM230, TMEM41A, TMF1, TNFRSF17, TOR1AIP1, TP53BP2, TPM3, TRAC, TRADD, TRAF3IP3, TRIM11,
TSN, TXNDC5, TXNL4B, UBE2G1, UBE2J2, UGDH, UGP2, UQCC2, USP12, USP30, USP38, VIRMA, VKORC1, VTI1A, WSB1, YKT6, ZC3HAV1, ZCCHC7, ZFP36L2, ZFP64, ZIK1, ZNF133, ZNF136, ZNF141, ZNF317,
ZNF416, ZNF451, ZNF551, ZNF559, ZNF573
